Organism: Homo sapiens
Source: miEAA, GO Annotations indirect mature

microRNAs (3):
hsa-miR-148b-3p, hsa-miR-335-5p, hsa-miR-9-5p

microRNA set: CCR7 chemokine receptor binding (GO:0031732)
